Organism: Mus musculus
Source: singleCellBase
Tissue: Embryos

Markers, PMID 30787436 (4):
Cdx4, Epha5, Hes3, Hoxb9

Cell type: Nmp, Embryos
Papers: A single-cell molecular map of Mouse gastrulation and early organogenesis
